Organism: Homo sapiens
Source: Harmonizome dataset GeneRIF Biological Term Annotations
Set type: biological term
Association: gene-biological term associations from literature-supported statements describing functions of genes
Measurement: association by literature curation

Genes (873):
MUTYH, ARHGEF15, NEDD9, BMAL1, CUL4A, OSCP1, CSK, CTSB, KCND2, TIMP2, HSD11B1, KCNIP2, FLT4, TSC1, KCNE2, ABL2, MYC, GSK3B, KCNMB2, LPL, HSF1, SULF2, MIR143, PDLIM4, BAX,
APAF1, IRF7, NR1H4, RELA, VEGFC, MAOB, CASR, AGO2, RELN, MIR34A, PLXNB3, CFL1, BAAT, PPM1D, RACGAP1, RAC1, BTG3, CTNND1, ATP2B1, TP53, MIR17, UGT2B17, MTNR1A, DKC1, CDKN1B,
MIR7-1, AREG, ING4, IRF5, APP, TOP2A, AXL, ANAPC4, E2F1, PHPT1, SRD5A3, GSTP1, GAPDH, FBXW7, CAMP, TFRC, SPINT2, LECT2, TNFAIP3, UOX, ASCL2, MAPK3, KCND3, CDK7, CACNB2,
ARHGDIA, CDK5, FANCC, SCN5A, SLC22A4, KMT2A, EDN2, ECRG4, SCG5, AXIN1, SHC1, MCL1, MYO5B, LIN28B, RIOX2, CHD5, DIRAS3, PTHLH, DAB2IP, MLH1, LGALS1, EP300, CHFR, MYO1A, EPAS1,
XPC, BNIP3, MBNL1, LRRC4, MYB, OGG1, SLIT2, ACVR2A, AKT2, TLR5, NMU, HSD11B2, CDC25C, SP3, SET, KCNE4, HES1, SAMD9L, SHOX, MYOCD, UQCRH, ADAMTS13, SFTPA1, DEK, APOC3,
CDH11, FXYD1, MIR203A, APOBEC3G, CFL2, EHMT2, EDN3, SMARCC1, CCNB1, KLF2, PCDH8, SFRP1, FOXQ1, HSPA4, IGFBPL1, KLF11, CACNB1, PTGS2, ARID2, PBX1, PTTG1, RUNX3, TLE1, TGFA, JAK2,
SPEN, LLGL1, TNFSF11, SEMA5A, BCL2, JAG1, MMP2, PLCG1, BMPR2, ITGB1, CDKL5, CYBA, EZH2, SIRT1, NAT1, RB1, PLA2G2A, MDM4, YY1, CDKN2B, ABCG5, NR5A1, SEMA3B, STK11, LEF1,
EIF4A1, POMC, GAS6, ITGA2B, FBH1, ORAI1, AKT1, TERT, BRINP1, NOS3, HNF4A, ARF1, LHCGR, GADD45A, MAPKAPK5, LMNA, CD9, MAVS, F5, S100B, PCGF2, ITGB4, UCHL1, IGF1, SULT1E1,
ELANE, MEPE, BRD4, PER3, MIR10B, PTK2, ENDOG, ST14, P2RX7, KCNC1, CDC25A, CHRNG, MSH6, ARID1A, HIF1A, CSNK1A1, FXYD3, CADM1, ABCG8, BAP1, CMTM5, TSC2, COMT, SELENOT, SCD,
SRC, GATA1, CCDC6, KCNQ1, P2RY12, MAL, PLAUR, CHEK1, FANCM, SMAD1, CTSL, LIFR, SIRT3, FRMD7, BUB1, MBNL2, TRPV5, NOTCH1, MTAP, HMGA1, ZIC1, TP53BP1, RAB32, POLI, HGF,
GPER1, MECP2, HSPA1A, ASIC1, SYT8, ANGPTL4, ASH2L, MGMT, NBN, DLEU2, ILK, MAD1L1, PALB2, THBS4, MYEOV, CFH, VEGFA, MALT1, CACNA1C, MIR146B, RAPGEF1, TP63, STIM1, FHIT, MTOR,
HK2, HRK, MAGI1, HOXD3, SH3GL2, EPM2A, CDKN2A, BBS12, BTG4, KDM5C, RP2, PRKDC, PRDX6, LTF, BRAF, MAPK1, CHEK2, EI24, ATP1A2, SLC6A3, TRIP13, STK4, BIN1, MIR21, FYN,
PLCB3, SNCA, CRH, PRKCD, SOX7, CTNNA1, APOC1, SFTPD, CXADR, NOS2, ATR, PIKFYVE, ZNF746, UBA2, HOXA5, INS, TCF4, TACR1, PPP1R3A, WNT1, SERPINH1, SMAD4, TNFRSF10C, TTK, TNFSF10,
MSH2, BRCA1, MAD2L1, NDRG2, DICER1, HSF2, LIMD1, IL4, CCND1, ATP2A2, UGT2B15, EPOR, ALK, RPE65, CHM, CP, THBS2, WRN, DUSP1, PTGIS, CD86, KCNJ18, UBE4B, TLR2, PROX1,
RNF168, GH1, CASP5, IKZF1, RASSF2, IFNG, CHSY1, NF2, MAPK8, RASSF1, CDH1, ADORA3, PREP, EGFR, PIN1, DCK, EXT2, TET2, IGHD, DUOX1, AMER1, CDX2, PRKCA, EDNRB, THRB,
RRAS, HIPK2, HSPA9, KCNMA1, PRKAR1A, F2R, BECN1, CD82, FGFR1, LIMK1, PIK3CA, TRPC6, PTK7, MET, F8, RPS6KA1, YWHAG, PLA2G7, PRDM2, SOCS3, CARD11, SHH, NFKBIA, RAC2, MMP9,
F2, DAPK2, CYLD, ZEB1, NHERF1, CDC20, GATA5, FANCB, GNG7, FLNA, TAC1, CALM1, ERG, CPA6, BRSK1, TADA3, OGDHL, HSPB1, C5, NR4A1, TBP, B2M, SFN, SPARC, GRN,
SKP2, SCN10A, AIMP1, OPCML, ERBB4, KCNA3, SDHA, CDK2, PTEN, NR3C1, MMACHC, CASP8, ANXA6, ID4, TUSC3, TRPV6, LRP1B, NME1, MYCN, PDK2, PFN1, CD80, VHL, PGAM4, RNF43,
RAD50, CCL14, ID3, ITGA6, DDIT4, SAE1, ZMYND10, DPP10, SCN1B, ATM, KLF6, HLTF, WEE1, F3, BRAP, MACROH2A1, PDCD4, IFT38, LRP8, MAPT, SMARCB1, CUEDC2, PLXND1, SRF, ACACA,
FOXO3, CACNA2D1, BRCA2, NF1, IL6, SMARCA4, XDH, TP73, OFD1, MTM1, IRF8, STAT5B, THSD1, NLRC4, PPP1R7, ERBB2, CNKSR1, TFPI, HK1, KCNH1, EPCAM, SLC8A1, PROC, PTPN1, MAOA,
STAT6, FOXO1, RHOJ, PAX5, BAD, ALDH2, DDX3X, PHLPP1, PIEZO1, SUV39H1, CTNNB1, ARF6, CXCL12, MAP2K4, TLX1, TWIST2, CDKN1C, EIF4EBP1, SPP1, ING1, ANAPC5, RAF1, NOS1, NOTCH3, TMPRSS2,
SLC16A2, PARK7, ABCG2, WNT5A, IRF3, HNF1A, SOX4, HSD17B1, MIF, UNC5C, MIR145, CACNA1H, STAT1, HOXA2, INPP5D, HRAS, PAM, RBL2, CACNA1F, AJUBA, IL1B, GCG, PPP2R2B, GJA1, MIR421,
EIF2AK3, TRPM2, SOD2, GATA4, AIM2, SMAD3, KCNQ4, KCNA1, PPP2CA, SERPINE1, SOX1, APC, CDKN1A, GPR33, CREB1, CYP27B1, SFRP2, ECT2, EXT1, LARS2, SP1, DPP3, C3, AKT3, F12,
SCN1A, GNMT, HNRNPU, UBE2C, LRRK2, ADAM17, IGK, MDM2, PRDM5, BAK1, BCL10, TICAM1, FLCN, PAG1, TLR4, MOXD2P, TOP1, PLTP, FBP1, CTCF, ESR1, MMP14, RHOA, CYP2B6, CSMD1,
PRKN, MIR34B, EPHA7, THRA, DHRS4, MEN1, GIT2, FANCF, SOD1, PDK4, DLC1, GJB2, NOX5, RHEB, CEBPA, CAV1, BSN, KRAS, ORAI2, BCL2L11, CABP1, CYP3A4, MTNR1B, RARB, CXCR2,
MMP16, CKB, BBC3, SRSF1, SUZ12, SULT2A1, KLK10, RASSF10, PDPK1, APEX1, ALDH1A2, MBD1, DUSP12, YWHAZ, FBXO32, ARMC5, PLAU, PRNP, DAB1, RPS6KA6, CST1, MAPK14, DLEC1, AR, PTPN11,
CABP4, CCNE1, TPP1, NEWENTRY, ABCB1, ABCD1, EPHB2, IGFBP1, RASD1, TUSC2, RUNX2, FGFR3, CYP17A1, CAPN1, CDC42, CHUK, HNMT, CDK6, GMNN, SEMA3F, APOBEC3B, EEF1E1, GADD45B, FMR1, TES,
FAAH2, KCNH2, PXN, EDA, SDHB, MAPKAPK2, CTLA4, ARHGAP35, CDO1, ETV6, DUOX2, CTSK, PBRM1, NDN, PPM1B, DUSP6, DNAJC15, CREBBP, DUSP4, CDK1, KLK3, SULT1A3, PTPN6, SCN4B, STAT3,
WIF1, PPARG, RAP1A, AGTR1, BUB1B, PRKAB1, PCK1, HIPK1, BRSK2, HSD17B2, PRKAA2, ACE, SCN9A, ATF3, PRKAA1, WWP1, TWIST1, VDR, HIF1AN, MPP3, APPL1, DPP6, STK38, RPL22, E4F1,
IGFALS, TGFB1, CDKN2C, ELK1, CXCL8, PIK3CG, MTHFR, SERPIND1, HMOX1, CALM2, MT1E, TRPA1, ID1, TRAF3, E2F3, RARRES1, ABL1, SCN4A, NUTM1, PTPN13, KCTD11, YAP1, KCNK3, SAMHD1, RRAD,
HDAC2, KCNA5, RAP1B, DNMT3A, CERT1, KCNIP4, NFKB1, DMD, KCNA4, SDHC, PPID, MAP3K20, PDX1, SARAF, APOH, MIR34C, ITGB3, ROBO1, PTPN23, WWOX, CDC73, PLD2, HRH4, TDP1, RGMA,
RPS6KA3, ITGA2, TIMP1, BGLAP, NPR2, TNF, DNMT1, GABARAP, FOXP3, ETV4, CIMIP1, AURKB, LATS2, DNMT3B, SCN3B, CDX1, KLF4, ST7, CAMK2G, PYCARD, FOXO4, NDST1, CABLES1, CASP1, XIAP,
ORAI3, SLC2A5, CIP2A, CDON, XPO6, IGF1R, THBS1, CRHR1, GPX3, SOCS1, POLL, LMAN1, ADRB2, CAVIN3, COL18A1, KCNQ5, LYN, CYP24A1, BEX1, PTP4A3, BCL2L1, CD59, MIR129-2, CASP3, RASSF5,
ST3GAL1, MME, IL32, HIC1, MGA, PTPRC, AJAP1, ALDH3A1, CDH13, MAD2L1BP, CACNA1A, H2AX, LIN9, MPO, ADIPOQ, TFPI2, BCR, RPS6KB1, XIST, DDB1, PENK, UBE3A, RUNX1, NUTF2, IGFBP7,
SERPINF2, PKD2L1, RAB6A, RET, PRDM1, TACSTD2, RAN, DAPK1, TRIM37, FURIN, TIMP3, IDE, MCM4, IL4R, MRE11, FH, SDC4, FGF2, SELENON, ROS1, HSP90AA1, PMS2, PLG

Gene set: inactivation
